Set: Adult Solid Neoplasm
Species: Homo sapiens
Database: Enrichr library DisGeNET
Set type: genes associated with a disease
Resource: https://www.disgenet.org

Genes (16):
- BRAF (B-Raf proto-oncogene, serine/threonine kinase)
- CD19 (CD19 molecule)
- CD274 (CD274 molecule)
- CD40 (CD40 molecule)
- ELANE (elastase, neutrophil expressed)
- ERBB3 (erb-b2 receptor tyrosine kinase 3)
- HLA-DRB1 (major histocompatibility complex, class II, DR beta 1)
- IMPACT (impact RWD domain protein)
- MACC1 (MET transcriptional regulator MACC1)
- MIR21 (microRNA 21)
- MLLT11 (MLLT11 transcription factor 7 cofactor)
- MYD88 (MYD88 innate immune signal transduction adaptor)
- PDCD1 (programmed cell death 1)
- RBM45 (RNA binding motif protein 45)
- TRPM7 (transient receptor potential cation channel subfamily M member 7)
- VEGFA (vascular endothelial growth factor A)
